# negative regulation of smooth muscle cell chemotaxis

Organism: Sus scrofa
Source: Gene Ontology annotations
Aspect: biological process
Evidence codes: IEA electronic annotation

Any process that stops, prevents, or reduces the frequency, rate, or extent of smooth muscle cell chemotaxis.

Genes annotated directly (1):
- SLIT2 (slit guidance ligand 2): involved in, IEA

Identifier: GO:0071672
Synonyms: down regulation of smooth muscle cell chemotaxis; down-regulation of smooth muscle cell chemotaxis; downregulation of smooth muscle cell chemotaxis
Parent terms: is a negative regulation of smooth muscle cell migration; is a negative regulation of chemotaxis; is a regulation of smooth muscle cell chemotaxis
Regulates: negatively regulates smooth muscle cell chemotaxis
